Drugs and their targets in the Therapeutic Target Database (DSigDB)
Organism: Homo sapiens
Each line gives the genes, then the name.

inhibitor of HTR4, HTR3A -> Norcisapride
inhibitor of HTR5A -> CHEMBL270658
inhibitor of HTR5A -> CHEMBL402874
inhibitor of HTR5A -> CHEMBL272517
inhibitor of HTR5A -> CHEMBL270409
inhibitor of HTR5A -> CHEMBL270841
inhibitor of HTR5A -> CHEMBL272752
inhibitor of HTR5A -> CHEMBL270840
inhibitor of HTR5A -> CHEMBL557381
inhibitor of HTR6 -> CHEMBL434365
inhibitor of HTR6 -> EDMT
inhibitor of HTR6 -> CHEMBL378179
inhibitor of HTR6 -> AGN-PC-0N33WK
antagonist of HTR6; drug s of HTR6 -> SB-742457
inhibitor of HTR6 -> CHEMBL186621
inhibitor of HTR6 -> CHEMBL372109
inhibitor of HTR6 -> 2-Methylserotonin
inhibitor of HTR6 -> E-6837
inhibitor of HTR6 -> CHEMBL194412
inhibitor of HTR6 -> CHEMBL1076665
inhibitor of HTR6 -> Ro 63-0563
inhibitor of HTR6 -> N-(3-aminophenyl)benzenesulfonamide
inhibitor of HTR6 -> CHEMBL213589
inhibitor of HTR6 -> CHEMBL188182
inhibitor of HTR6 -> 1-[4-(benzenesulfonyl)phenyl]piperazine
inhibitor of HTR6 -> CHEMBL181382
inhibitor of HTR6 -> CHEMBL426332
inhibitor of HTR6 -> piperidinylindole, 7
inhibitor of HTR6 -> NSC83092
inhibitor of HTR6 -> CHEMBL479349
inhibitor of HTR6 -> CHEMBL212995
inhibitor of HTR6 -> CHEMBL1276926
inhibitor of HTR6 -> AGN-PC-001UB2
inhibitor of HTR6 -> SB-258585
inhibitor of HTR6 -> CHEMBL191844
inhibitor of HTR6 -> CHEMBL212063
inhibitor of HTR6 -> CHEMBL180826
inhibitor of HTR6 -> CHEMBL370779
inhibitor of HTR6 -> CHEMBL578411
inhibitor of HTR6 -> SB-357134
